Organism: Candida parapsilosis CDC317
Source: Gene Ontology annotations
Aspect: molecular function
Evidence codes: IEA electronic annotation

Genes annotated directly (1):
- CPAR2_405160 (uncharacterized protein): enables, IEA

GO term: 6-phosphogluconolactonase activity
Catalysis of the reaction: 6-O-phosphono-D-glucono-1,5-lactone + H2O = 6-phospho-D-gluconate + H+.
Identifier: GO:0017057
Parent terms: is a carboxylic ester hydrolase activity
